# univalent meiotic chromosomes WBPhenotype:0002013

Organism: Caenorhabditis elegans
Source: WormEnrichr library Phenotypes WormBase 2018
Set type: genes associated with a phenotype

Genes (23):
cls-2, fbxa-108, H04D03.6, him-17, htp-1, lab-1, lig-4, nex-2, pph-4.1, rad-50, rad-51, rec-8, rsa-2, skr-1, skr-2, syp-1, syp-2, syp-3, syp-4, tim-1, tra-1, Y41C4A.7, zhp-3
